P50:P50
Homo sapiens, Harmonizome dataset MotifMap Predicted Transcription Factor Targets

Set type: transcription factor
Association: target gene-transcription factor associations predicted using known transcription factor binding site motifs
Measurement: association by computational motif search

Genes (9):
GPBP1, EML2, MAP2K3, WNT10A, NFKB2, CHGA, C6orf136, ASH1L-AS1, CACHD1
